# positive regulation of triglyceride metabolic process

Organism: Bos taurus
Source: Gene Ontology annotations
Aspect: biological process
Evidence codes: IEA electronic annotation; IMP mutant phenotype

Any process that increases the frequency, rate or extent of the chemical reactions and pathways involving triglyceride, any triester of glycerol.

Genes annotated directly (2):
- APOH (apolipoprotein H): involved in, IEA
- TNF (tumor necrosis factor): involved in, IMP PMID:19549751

Further genes annotated to more specific terms (19):
ABHD5, APOA4, APOA5, APOC2, CNEP1R1, CTDNEP1, DAGLB, GH1, GPLD1, KAT5, LDLR, MIR29B-2, NR1H3, PLIN5, PNPLA2, PRKACA, SCARB1, SLC27A1, SREBF1

Identifier: GO:0090208
Parent terms: is a positive regulation of lipid metabolic process; is a regulation of triglyceride metabolic process
Regulates: positively regulates triglyceride metabolic process
Child terms with annotated genes: positive regulation of triglyceride biosynthetic process (12); positive regulation of triglyceride catabolic process (7)
